animal organ morphogenesis
Homo sapiens, Gene Ontology annotations

Morphogenesis of an animal organ. An organ is defined as a tissue or set of tissues that work together to perform a specific function or functions. Morphogenesis is the process in which anatomical structures are generated and organized. Organs are commonly observed as visibly distinct structures, but may also exist as loosely associated clusters of cells that work together to perform a specific function or functions.

Identifier: GO:0009887
Parent terms: is a anatomical structure morphogenesis; part of animal organ development
Child terms with annotated genes: heart morphogenesis (183); gland morphogenesis (17); genitalia morphogenesis (6); odontogenesis (73); skin morphogenesis (10); establishment of animal organ orientation (1); embryonic organ morphogenesis (155); muscle organ morphogenesis (57); animal organ formation (16); skeletal system morphogenesis (104); brain morphogenesis (17); trabecula formation (10); bone morphogenesis (47); lung morphogenesis (11); trachea morphogenesis (1); cartilage morphogenesis (2); kidney morphogenesis (54); uterus morphogenesis (3); mesenchyme morphogenesis (41); ureter morphogenesis (2); sensory organ morphogenesis (148)
Aspect: biological process
Further genes annotated only to more specific terms: 501
Evidence codes: IBA biological aspect of ancestor; IDA direct assay; IEA electronic annotation; IEP expression pattern; IMP mutant phenotype; ISS sequence or structural similarity; NAS non-traceable author statement; TAS traceable author statement

Genes annotated directly (53):
- ETV7 (ETS variant transcription factor 7): involved in, TAS PMID:10828014
- NOTCH2 (notch receptor 2): involved in, IEP PMID:12531696
- PAX6 (paired box 6): involved in, TAS PMID:10441571
- FGD1 (FYVE, RhoGEF and PH domain containing 1): involved in, TAS PMID:7954831
- TBX3 (T-box transcription factor 3): acts upstream of or within, IDA PMID:9207801
- TLE2 (TLE family member 2, transcriptional corepressor): involved in, TAS PMID:8808280
- SFTPB (surfactant protein B): involved in, TAS PMID:10378403
- FGF16 (fibroblast growth factor 16): involved in, TAS PMID:9473496
- CDX1 (caudal type homeobox 1): involved in, TAS PMID:8530027
- TMEM176B (transmembrane protein 176B): involved in, TAS PMID:9922225
- CRX (cone-rod homeobox): involved in, TAS PMID:9390563
- PITX3 (paired like homeodomain 3): involved in, TAS PMID:9620774
- LHX3 (LIM homeobox 3): involved in, TAS PMID:10598593
- SYK (spleen associated tyrosine kinase): involved in, TAS PMID:7477352
- CCL2 (C-C motif chemokine ligand 2): involved in, TAS PMID:9364936
- PAX4 (paired box 4): involved in, TAS PMID:9480859
- DGCR2 (DiGeorge syndrome critical region gene 2): involved in, TAS PMID:7655455
- TLE3 (TLE family member 3, transcriptional corepressor): involved in, TAS PMID:8808280
- DCN (decorin): involved in, TAS PMID:7961765
- COL18A1 (collagen type XVIII alpha 1 chain): involved in, TAS PMID:10942434
- STX2 (syntaxin 2): involved in, TAS PMID:1581962
- IL7 (interleukin 7): involved in, TAS PMID:2643102
- BRAF (B-Raf proto-oncogene, serine/threonine kinase): involved in, TAS PMID:9207797
- LFNG (LFNG O-fucosylpeptide 3-beta-N-acetylglucosaminyltransferase): involved in, NAS PMID:10341080
- CDX2 (caudal type homeobox 2): involved in, TAS PMID:9052785
- NRP1 (neuropilin 1): involved in, TAS PMID:9529250
- COMP (cartilage oligomeric matrix protein): involved in, TAS PMID:7713493
- ONECUT2 (one cut homeobox 2): involved in, TAS PMID:9915796
- FLI1 (Fli-1 proto-oncogene, ETS transcription factor): involved in, TAS PMID:10891501
- TLE1 (TLE family member 1, transcriptional corepressor): involved in, TAS PMID:8808280
- NKX6-1 (NK6 homeobox 1): involved in, TAS PMID:10567713
- RFNG (RFNG O-fucosylpeptide 3-beta-N-acetylglucosaminyltransferase): involved in, NAS PMID:10341080
- EVL (Enah/Vasp-like): involved in, NAS PMID:10993894
- COL9A1 (collagen type IX alpha 1 chain): involved in, TAS PMID:3473493; IEA
- FHL1 (four and a half LIM domains 1): involved in, NAS PMID:7626119
- SEMA6A (semaphorin 6A): involved in, NAS PMID:10993894
- NEK8 (NIMA related kinase 8): involved in, IMP PMID:23418306
- ITGA2 (integrin subunit alpha 2): involved in, TAS PMID:9391074
- ELN (elastin): involved in, TAS PMID:9580666
- DGCR6 (DiGeorge syndrome critical region gene 6): involved in, TAS PMID:8733130
- LHX1 (LIM homeobox 1): involved in, TAS PMID:7700351
- FGF2 (fibroblast growth factor 2): involved in, TAS PMID:10903182
- EREG (epiregulin): involved in, TAS PMID:9337852
- LY6H (lymphocyte antigen 6 family member H): involved in, TAS PMID:9799603
- PDX1 (pancreatic and duodenal homeobox 1): involved in, TAS PMID:8988180
- APLP1 (amyloid beta precursor like protein 1): involved in, TAS PMID:9521588
- HCCS (holocytochrome c synthase): involved in, TAS PMID:8661044
- SIX6 (SIX homeobox 6): involved in, TAS PMID:10512683
- ABLIM1 (actin binding LIM protein 1): involved in, TAS PMID:9245787
- ITGAX (integrin subunit alpha X): involved in, TAS PMID:3327687
- FOXN1 (forkhead box N1): involved in, TAS PMID:7969402
- PAX3 (paired box 3): involved in, TAS PMID:8447316
- HRAS (HRas proto-oncogene, GTPase): involved in, TAS PMID:10848592

Genes annotated directly: involved in, IEA (12):
TCAP, TREH, MSX1, PRICKLE1, MSX2, PKD1, SFRP4, LRP5, LAMB4, FAT3, LAMA5, PITX2

Genes annotated directly: involved in, IBA (14):
- MEIS3P1 (Meis homeobox 3 pseudogene 1)
- ASXL1 (ASXL transcriptional regulator 1)
- PBX1 (PBX homeobox 1)
- MEIS2 (Meis homeobox 2)
- MEIS3 (Meis homeobox 3)
- FOXF2 (forkhead box F2)
- MEIS3P2 (Meis homeobox 3 pseudogene 2)
- PBX3 (PBX homeobox 3)
- ASXL3 (ASXL transcriptional regulator 3)
- FOXF1 (forkhead box F1)
- PBX4 (PBX homeobox 4)
- MEIS1 (Meis homeobox 1)
- ASXL2 (ASXL transcriptional regulator 2)
- PBX2 (PBX homeobox 2)

Genes annotated directly: involved in, ISS (5):
- BMP2 (bone morphogenetic protein 2)
- FGFR2 (fibroblast growth factor receptor 2)
- PDGFA (platelet derived growth factor subunit A)
- PTCH1 (patched 1)
- TH (tyrosine hydroxylase)
